# ZNF395 (zinc finger protein 395) (part 4 of 4)

Organism: Homo sapiens
Source: GTRD 20.06
Method: at least one ChIP-seq meta-cluster of the factor in the promoter, -1000 to +100 bp from the transcription start site

Bound genes, continued:
LY96, MCOLN1, ACAD8, ENSG00000272663, FBXL3, ISLR2, AC082651.4, HDAC11, SCMH1, LPIN1, HSPB9, TRGV9, CD37, R3HDM2-DT, AL008718.2, SNORA26, NOTUM, PPM1E, TOP3B, ASB1, C2orf69, RAD51AP1, CCDC163, PRPSAP1, MRTFB,
SNORD48, ENSG00000226445, HSPD1P12, ATP2A1, HGS, CNOT6, NDUFAF5, GSK3B-DT, ZNF333, PLA2G6, MGAT1, ENSG00000255254, ZNF155, ZNF554, XXYLT1, CHCHD6, LINC01970, GPR155, ENSG00000255339, PLAAT5, HEPH, KLF11, SPTA1, ENSG00000257921, LEMD3,
AC127496.5, LARP4, CEP170, FAM178B, ENSG00000227910, RPP38-DT, CD53, LOC101927377, ENSG00000280194, ZKSCAN2-DT, IFT70B, SPART-AS1, STX4, RIOK3, PAPSS2, CNOT4, RBM42, CDK9, C19orf81, IMMP1L, ARL6IP5, MAPK15, DPH3, SNRPD3, NRBP2,
NQO2, IGFL2-AS1, DLG1, NR3C1, GNG4, AP001432.1, IQGAP1, ENSG00000283549, TBC1D22A, PPP1R11, RNPS1, SACK1D, LRRC45, CEP43, SLU7, ATXN2L, ZFP36L1, ENSG00000257252, FBXW9, WRNIP1, SF3A3, PPP1R42, PES1, NPR1, LACTB2-AS1,
CD63, NUP160, FAM227A, CASTOR3P, LOC100422399, MAP1LC3B2, SCAF1, MARCHF8, ERC1, ZNF547, DDX41, STAM2, PLD3, SLCO3A1, SNHG8, ENSG00000250129, BRMS1L, HGD, ENSG00000200895, KATNA1, VAMP4, ENTPD8, PRMT2IP, METTL9, APIP,
CDH13-AS2, ENSG00000250195, FIZ1, RN7SL2, GDPD3, AL627171.1, SNAP23, SCAP, FERRY3, SLC9A1, ALPL, PGC, ATP6V0E1, FCGRT, ENSG00000268364, AL353708.3, ULK3, COQ9, FDPS, AL157904.1, SMPD4P1, SLC45A4, CACNA1A, COX7C, PTPN7,
RAB9A, TEDC2, LENG8-AS1, YIPF6, HSPA13, PCSK6-AS1, DDX23, DHCR24, RSBN1L, TAGLN2, LMO2, ENSG00000253852, ERICH6-AS1, AK2, FBXO45, DTWD2, RTEL1, AGTRAP, PEPD, AL158211.3, PPP1R14B-AS1, TRMT2A, ARF1, CASS4, RASSF5,
UBR7, MAD1L1, TUFM, EZR-AS1, MYADM, DPAGT1, SEC11C, HLCS, WWC2-AS1, OXA1L-DT, SLC26A4, TNKS, GATAD2A, ANKHD1-DT, AC104389.2, NFAT5, TLE2, INPP5D, RAVER2, ENSG00000203321, AC092295.1, SCGB1A1, TAF1C, KAT7, ENSG00000163602,
RNF41, KLHL26, WBP1, CCDC7, ZBTB14, NOD1, DCAF4, CPED1, SMARCA4, PIM3, RN7SKP91, PARD6B, KLHDC3, RNU1-22P, LOC105379109, KCNS2, CLDND1, ENSG00000258689, CMTR2, RPL18, ENSG00000257512, LZTFL1, ENSG00000249209, AC254633.1, RLF,
WIPI1, SRR, TMEM18, IGLV6-57, TRIM68, MNT, NEURL2, RALGAPA1, C19orf47, KPNA2, GCAT, SNHG25, HSF4, ID2-AS1, THAP5, STK4, EIF2AK3, CANX, RNVU1-15, NUDT18, ZNF767P, NUP54, COQ2, ESF1, MT-CO1,
RBAK-RBAKDN, TBX18, SLC17A7, EIF3E, STK17B, LINC03023, ENSG00000279901, SNRNP40, APOO, CRK, UBAP2, CDT1, HK2, TACC3, HDAC7, KRIT1, PDK2, SORT1, CROCCP2, AASDH, MPHOSPH6, IFI30, GMDS, KLHL11, MYORG,
DECR1, RBM6, SEMA4B, ZNF331, RUFY3, TMEM131, CYREN, PARPBP, EP400, ANK1, MTERF3, SLC25A46, MAPK13, STK10, CDC37, WDR81, BTBD3, SLC2A5, AKR1E2, GNG12-AS1, GRB2, MACO1, IER3, PLEKHB2, RTRAF,
RPL23A, ENSG00000259316, MAD2L1BP, SLX4, PPOX, AAGAB, CNOT8, AC025048.1, RNA5SP89, RNF157-AS1, MED25, FBXL19-AS1, WNK4, S100A16, ISG15, UBR1, TWF2, NAT10, SNORD101, ENSG00000269961, C19orf12, AP2S1, AC016738.1, THAP7-AS1, ANKRD17,
LIN37, TVP23B, NMNAT3, NIP7, POLR3B, SAP30BP-AS1, CHEK2, GTF3A, G3BP2, NOL10, PTGR3, LYRM4, PIH1D2, GALK2, ENSG00000233720, ENSG00000223508, LOC105373888, ENSG00000267990, LAGE3, DHX33, PLCD3, STX16-NPEPL1, TLK1, NEXN, PDCD11,
EXOC6B, PRICKLE3, RPS3, PIGZ, AC025262.1, ERMAP, IRX5, LOXL3, TMEM245, CARD8, ITGB5, INTS12, SEC14L1, RNF139, ST7-OT4, CAMSAP1, MIR210HG, ENTR1, LOC100420119, AL139246.5, CTDP1, STAT5B, IPO7, ENSG00000140650, ZNF32,
AC114489.1, AL596094.1, ZER1, ENSG00000254483, PRKAB1, GOLPH3, EIF3H, ZKSCAN1, FBXO22, PFKFB2, RAD51C, FAM78A, NUCB1-AS1, RWDD4, USP5, PRKAB1-AS1, NAGPA, RUFY1, ENSG00000242162, CGGBP1, PRDM15, NUFIP2, BIVM, MRPL3, SELENOW,
ENSG00000266959, ZNF143, EIF4A2, PCOLCE-AS1, CPEB4, LINC02608, ENSG00000260285, RPTOR, PLEKHG4, FILIP1L, BRD4, USP28, NCKAP5L, RBM14, ANP32A, RNA5SP85, CXXC5, ENSG00000262304, THAP7, NR6A1, COQ10B, PSME2P3, AQP10, MLXIP, GPR146,
ENSG00000260148, AC004156.1, UQCRH, NCBP2, PALS2, THRA, GAPDH, CD163L1, PRR14L, AC099524.1, FARSA, ENSG00000232063, TEAD2, KANK1, AUH, CSNK1A1, LSM10, CRNKL1, HLA-E, STX16, BAZ2A, ENSG00000279407, RPSAP39, MAP4K4, CAPRIN1,
PPP5D1P, YRDC, SESN2, NT5DC3, PTGR2, LRRC71, NFYB, SARDH, POFUT1, DNAJB1, AHI1, RNVU1-14, DNAJA2, SMAD7, DGCR10, FSAF1, EEF1A1, SET, INO80B, CTSE, MIR3178, ENSG00000245958, RFNG, ZNF84, HUS1,
TTC8, AC084018.2, MRPL10, CEP20, ELMOD3, NDUFA6-DT, CLP1, ADAR, DNAJC3, DCTN2, ATR, RNF103, PSMD4, CENPX, KANK2, APOL3, CREBRF, NME7, LINC02268, DIAPH1, AC099811.5, TMEM120A, HACE1, RPS6KA1, AC034102.3,
ABCA7, KIF4A, SNORA78, ENDOD1, FSD1, SELENOH, ENSG00000267173, RXYLT1, ANKRD11, ENSG00000224366, ZNF778-DT, ZFYVE1, CCNG1, PQBP1, ENKD1, ENSG00000278999, CISTR, TOP2A, CAPZB, ENSG00000218976, AC026124.2, CRPPA-AS1, BRI3BP, B3GAT3, PCBP2,
NFKB1, ABCA11P, GPX4, PI4K2B, MIR223HG, AC108868.2, CDKN1A, NAA50P2, CTDSP2, TMEM59, ZCCHC8, TMC5-AS1, NELFB, CDC40, MTCH1, RNU5A-1, ENSG00000257489, C3orf86P, HMGN3-AS1, DNAJC25, RPL17-C18orf32, N4BP2L2, RPS7, RNF14, UBN2,
GPR85, TRAFD1, ENSG00000152926, ASTE1, HNRNPH3, ARPC2, RMND5A, RNU6-1160P, NDUFAF4, TSNAX-DISC1, ZNF165, DNAJC30, SH3PXD2B, UST, ENSG00000269637, IL23R, OGFOD2, TXNRD1, LILRA1, RICTOR, SHPK, POLR1C, SRD5A1, COMMD6, RBMX2,
TRPM7, SNAPC2, MAPKAPK3, SLC25A12, CTCF, CLSTN1, KMT2B, LOC124904546, GALT, DOCK7, APOOL, RUVBL1, TADA1, HDIP1, S100A2, AL034397.2, OTUB2, SRP72P2, PABIR1, SPRED2, UPF1, RASAL2, RHOBTB3, HABP4, ENSG00000272172,
RCOR3, ATAD2B, AGRN, UCKL1, IMP4, LATS1, FAHD2B, GGT7, DIS3L-AS1, DNAJC6, TYK2, ATP5ME, ENSG00000217643, MICALL1, AL365436.2, AL353803.4, RANBP2, ELP4, DHX8, CIAPIN1, MED27, CPEB2, ENSG00000267986, ATG14, TLK2,
RANBP1, SCP2, FAAP20, NCOA5, NSG2, KLF2, DNAJC5, FH, AK4, ACYP2, SMUG1, ZNF557, SLC25A1, POMZP3, AC021016.3, FAAP100, TMEM165, ASAP2, MYH10, HAGHL, TRCR1, ENSG00000267002, SLC12A6, RERE, ZBTB37,
ENSG00000255139, C11orf68, PARL, EIF4ENIF1, PSMD13, HLF, RNF26, SNX19, ZCWPW2, TMEM182, CAPZA2, TAF3, LOC124902769, AC067930.1, H2BC11, RHBDL1, MAP1LC3B, CCDC59, EXD2, DCTN1, TMEM161B-DT, INTS6, AHSA2P, USF3, CEP57L1,
BIRC3, MBTPS2, TM4SF19, TPRG1L, H4C1, DDX31, CHFR, CDK10, CDC42SE1, GADD45GIP1, GTF3C2, MEX3A, ENSG00000283064, CCNA2, ZNF43, TANGO2, MELK, LINC01029, PPP1R18, SLC30A6-DT, PLAAT3, TAP1, ENSG00000268163, COPZ1, XPC,
ABCA3, KDM4A, ENSG00000257767, RPH3AL, CWF19L1, SNHG4, BISPR, KLLN, DNAJC14, AMZ2P1, RNU6-883P, KBTBD7, PKD1L2, ERI1, SAMD9L, DCAF11, FOXN2, NLN, ENSG00000105889, TIMM23, ZNF300P1, TRIM65, RPS4X, POLR1E, SMIM14-DT,
ACADS, TLN1, TMCC3, FGFR3, CCT6P1, MAGOH, PRR11, AIM2, PHF20, ENSG00000279809, DENND5B-AS1, MAPK1, ENSG00000270385, GID4, RAD54L, VCPIP1, ATXN7L2, SKIL, TRMT10B, RHBDD1, GTF3C4, ENSG00000279283, HSF2BP, GNA11, SUGCT,
MLKL, C1orf174, HSPBAP1, CCDC86, ZBTB33, USP3, HEY1, SP3, LINC01607, DEK, WDHD1, PRRC2B, ZNF266, CDH23, ZNF442, MDK, CDKL4, GGPS1, GDF5, VPS45, HAUS2, PRDM2, KCNQ2, CAD, AC107072.1,
C3orf70, ZNF512, FGF7, HARS1, ENSG00000267278, WDR20, LOC124904890, ZSCAN31, ENSG00000258186, SVIL, AC005523.1, MIA2, LINC02068, AL035427.1, CDKL1, CHST11, SPIRE2, ACSS2, GCA, PPP1R13L, CDIPT, AL590787.1, ZC3HAV1, APOBR, DDA1,
ANO7, ZNF41, MDH1, TATDN1, BRCA1, LYL1, PPCDC, INTS7, RAET1K, RND2, ZNF271P, KATNB1, ATP13A3, SYT3, ENSG00000228007, DDX49, PIGH, MIR4690, PPFIBP1, SPHK2, PPM1A, AC008825.1, ENSG00000266904, RNF126, CREBL2,
RTN4, PRIMPOL, FALEC, SFI1, LIN54, MTCL2, ATP5F1B, ENSG00000253720, QRSL1, IRAK1, TNIK, PGLS, TSPAN9, ENSG00000225975, ENSG00000240050, UBQLN4, LTAP1, SLC35B2, SLC9D1, LNCMB1, PGAM1, RPS23, MYOM3, MAG, FANCL,
OXLD1, ENSG00000272438, MMS22L, MT-TH, NUCB1, PRRC1, AP003119.3, EGFL7, ATP1B3, DYNC1LI2-DT, STK17A, ETS2, METTL15, ENSG00000259424, LENG9, ENSG00000256464, NDUFA12, AC009093.2, CDHR1, ZNF570, NOL7, TMEM198, RDH13, HSCB, TCTA,
MLX, XTBD1, WRAP73, SLC6A4, GALNT7, R3HCC1, GANC, GPR63, RAF1, PRKCZ, TIGD4, CIDECP1, TRIP12, THAP2, TTF2, PNO1, PAIP2, ITPR2, TMEM191C, APTR, SPRTN, TMEM33, C5orf15, NECAP2, AL109614.1,
MTERF4, LRRC42, UBFD1, SACK1F, ENTPD1-AS1, RRS1-DT, LCP2, ENSG00000226853, PDCD6, FBXO46, LINC01816, BRK1, STK11IP, AC098850.2, BANP, RPS29, MIR4449, STON2, TSLIG3B, AL138767.1, DLG2, HIKESHI, AC008738.2, IFRD2, EEF1G,
ENSG00000229365, BRIP1, BRWD1, ENSG00000230313, HERPUD2-AS1, SIN3B, STARD6, MIR193A, SIKE1, CHMP4B, ALDH1A2, GALNT2, SNHG33, DRC12, HLA-DMA, HEY2-AS1, MIR3913-1, GLRX3, ENSG00000273596, YES1, ENSG00000177337, GGCX, ENSG00000224063, RTEL1-TNFRSF6B, ENSG00000197943,
SPATA2L, FANCD2, CFLAR, TRAJ23, RING1, ENSG00000225138, WT1-AS, HPCAL4, AL022724.2, POLRMT, ENSG00000256950, CAPN1, ZC3H8, BCAN-AS2, PRPF38A, ENSG00000229666, DEPDC1B, CSAD, POLA1, FOXJ2, OGDHL, GPR19, ECI2-DT, NOL6, SUZ12,
LOC102724159, ZSWIM1, ENSG00000256514, SIGLECL1, TRAK1, ARMC2, LINC01144, TRAK2, PSMD1, ATOX1, SIRT7, SPTAN1, RNU6-1, PRKN, LYPLA1, ME2, TIMM9, TRNT1, MCF2L2, SERINC2, WARS1, PFKFB3-AS1, IFI16, CHD4, TGFB2,
CCDC150, CWF19L2, UBE2Q2P13, PXK, AC092953.2, KLF13, MEMO1P4, AP3B2, NCKAP1L, LOC101927018, MEX3C, ENSG00000203709, CA1, FBF1, WASHC4, NFIA-AS1, NDUFA11, LINC00863, CELA2A, RAP1A, GPR199P, IDH3G, ENSG00000237137, RPL17P41, URB2,
MSH3, MIR1322, GLI4, PRCC, FRMD8, PDE4A, SLC8A2, ENSG00000273340, EPHB6, SEC24C, RASGRP4, TXNDC9, CAPN12, SLC27A1, SKA1, AC136475.5, CBX7, ENSG00000279164, GLYCTK, MAN2A2, AC009118.2, ENSG00000267416, PPP1R9B, JARID2, EIF2AK3-DT,
ERCC6L2-AS1, NVL, UQCC1, AKAP1-DT, CRISP1, LINC02615, STMP1, DDX42, COLGALT2, RNF130, SSBP4, SLC25A23, CDKL3, TTYH2, UBXN10, MTLN, TPM1, ENSG00000234571, QARS1, RPL24, MYL5, SUGT1, MIR4522, ZSCAN2, ZNF664,
HAUS6, TAOK3, UNKL, PELP1, GPX5, CDK2AP2, BAG4, STX10, SLC17A5, TRMU, MRPL46, ENSG00000273432, MTX3, GIT2, GNAI2, COG8, CDK12, GCNT2P1, MRPL18, SMS, INO80B-WBP1, TDH, CRLF3, FAM228A, AC125494.1,
ZNF524, SLC25A10, EIF2B1, COX5A, IKZF2, AL049597.2, ARRDC4, KLHL20, ENSG00000181222, CTHRC1, COG2, YIF1A, PIP4P1, MON1A, AGAP3, PIGC, AC079760.1, ARVCF, FIS1, RLN3, COPS2, AC017083.1, MINK1, MORF4L2, EIPR1,
PRKCA, BAK1, ISG20L2, MIR4525, RPGRIP1L, TOB1, DEGS1, EHD4, DYNC1LI1, STING1, ENSG00000229582, ATG10, C1orf35, AC125603.1, GTPBP3, AC015911.2, PCMTD2, PIPOX, MUC12-AS1, HNRNPAB, UBE2E3, MARCHF2, ENSG00000233937, AP2A2, AC012615.1,
DRG1, TMX2-CTNND1, BACH2, PRKRIP1, SEPTIN7P9, CALB1, KDM5C, TTC33, ENSG00000263809, STRN4, VMAC, AP2M1, AP4E1, RMND1, TMEM62, PRIM1, HECTD2, FCRLB, UBE2V2, ENSG00000267314, ANO8, ZNF548, SPRING1, EPC1-AS1, SMYD5,
TMSB4X, KIAA0513, UBE2F-SCLY, MELTF-AS1, TM2D2, ENSG00000213189, FRG1HP, APOBEC3C, RFX7, PPP2R5C, AIMP2, AP005264.4, RHOBTB1, PJA2, BTNL9, SHF, FOXRED2, ENO3, ZNF273, MPDU1-AS1, ENSG00000177418, REX1BD, CCDC6, PKM, ZBTB44,
ARL6IP6, PPCS, SRRT, ATMIN, ENSG00000250762, RPS6KA5, NCKAP1, CIRBP, ENSG00000267321, DHX40, ENSG00000261553, RPS15AP29, EIF3F, PNPLA8, CUL9, HBG2, WDR70, RUSF1-DT, CCDC121, SIGLEC6, ACSM3, CHD8, MBOAT1, RASSF1-AS1, TPM4,
GZF1, AC147067.1, ZNF213-AS1, MCRS1, RIOK1, SLC7A8, WDR31, H2AC20, MGAT4B, GNG5, ENSG00000260249, ARHGEF3, GYS1, RBM8A, MRPS10, BICRA-AS2, ZNF354B, GXYLT1, BLOC1S3, GCSAML, MYO1D, ARHGEF7, ARAP1, SBDS, LINC02281,
AL513314.1, DHX29, SEC1P, ABCF2, METTL27, ENSG00000238221, HK1, SRPK2, PEX2, CSTF3-DT, KIF23, ENSG00000253618, SMARCAD1-DT, GPR176-DT, C4orf33, SDCBP2, AC079305.1, TRIOBP, MTMR10, DNAJC9-AS1, BNIP1, SMIM13, MORN4, CCNE2, ST3GAL1,
GOLGA4, TFIP11, SEC24B-AS1, COQ6, WDR44, ENSG00000253234, PFDN4, GPR160, DPP9, PIDD1, NAA15, S100A4, SNORD27, DNAH2, TPRA1, AC092071.1, PRXL2B, ZNF580, SBDSP1, DDX52, POMT1, SERTAD4, NPEPPSP1, PSMB1, SLC33A1,
VIM, TXNDC16, NRSN2-AS1, GPR132, NUP58, MFSD6, ENSG00000272277, MOB3A, ENSG00000279865, TRIM46, RNY4, ENSG00000235237, TRAPPC2L, AKAP8L, ZNF292, ZSCAN12, SLC38A10, MED26, PRKD2, AL157888.1, ENSG00000235035, MEN1, LY6S-AS1, ILDR2, KLF2-DT,
KLHL12, UPF3A, NUP133, AP001922.6, PNPO, TBC1D14, NARF, TTC17, FAM24B, THAP6, NOP16, ZNF180, AP001160.3, GCFC2, CDIPTOSP, TSN, CBFB, GNPTAB, GCHFR, STX3, LGALS12, ENSG00000278144, RPL4, COA3, SMPD4,
ENSG00000255992, DCLK3, CEP192P1, SLC17A2, PNMT, ATAD3A, KHDRBS1, MSANTD3, AC016257.1, CKB, CDK6-AS1, BHLHE40-AS1, LINC02613, VSIR, PPIL4, FNIP2, CASTOR1, PDGFA-DT, DAB1, G6PC3, NCOR1, BTN2A3P, CES3, ENSG00000275646, SLC8B1,
EPN1, TIMM21, PECAM1, RPL8, ANKHD1, ENSG00000245322, ENSG00000255144, CPTP, ZNF236, HNRNPD, KCTD5, KAT8, AC008686.1, MSL3P1, GNB5, STMN1, DDX19A-DT, YPEL1, ENSG00000225098, PDLIM1, ZDHHC8, GNL1, RBFOX2, B3GALT1-AS1, ECE1,
NADK2, KHK, ROR2, MTDH, OGA, PIKFYVE, XIST, RNF213, ZNF232, IGLV1-36, KEAP1, LINC00958, SLC25A35, CR1L, TOMM40L, PPP1R35-AS1, ZNF653, ENSG00000214659, INTS1, RABL2B, ADAT3, STX17, LTO1, TKT, NRL,
ATP6V0B, ZNF37BP, RNU7-1, ABHD13, ZBTB40, AL160004.1, MFN1, ZNF18, GNB1L, NOL11, ENSG00000258999, STYXL1, BMS1, AMPD3, ESS2, SMIM10, DCTN4, PRR4, LINC00881, EAF1, OBSCN, RAB32, GNAL, HSDL1, AP002478.2,
DPM3, PER1, ADAMTS3, TMEM231, OPLAH, ABHD3, CNIH1, MYL12B, ENSG00000224579, FIGNL1, ITGA9-AS1, HCFC1R1, APBB3, RPS16, AC135050.5, P2RX7, ATP6V1H, PNPLA7, CLPTM1L, ENSG00000239995, TFEB, NOP2, ENSG00000269580, TARS3, PIGBOS1,
MYO3B-AS1, IWS1, ATP5F1D, SRGAP2C, RN7SL824P, RPS27, CCDC93, UBL3, RNU5F-1, FBRS, DNAJA1, EEF1E1, MIR5696, C2CD5, CCDC106, WASHC5, NEMP2, AK6, KIRREL2, C7orf25, ENSG00000272888, GPR156, XPNPEP1, MYL6B, DDX21,
ENSG00000263020, AC022364.1, MAT2B, HMMR, LENG1, RHNO1, SEC31A, SF3A2, PHOSPHO1, SBF1, VAC14, ELN, ENSG00000256206, EBAG9, DNASE1, IFT22, CENPQ, CSNK1G3, TWF1, CLNS1A, MZT2A, WDFY3, HASPIN, SYCN, SPESP1,
PPRC1, CFAP69, SELENOS, MAPKAPK2, NCAPD2, ATP6V0D1-DT, MIR3912, DNAAF5, MINDY2-DT, RCN1, MPV17L2, RSRC1, ARK2N, ARRDC3, FKBP15, NUCKS1, CDPF1, ENSG00000234509, CNTRL, GPRIN2, PELP1-DT, ILF3, ZNF284, KCNK5, ENSG00000274934,
ZWINT, MR1, TMEM132D-AS1, CDKN1B, RBM18, RIIAD1, DTX3L, FOSB, ENSG00000218027, PTEN, E2F7, DOHH, UBE2F, ENSG00000279886, CCDC186, VRK3, SOD1, ATL3, LINC01056, BMP2K, ARMC6, ANKRD34A, DOLK, WASF1, AC007405.3,
AFF1, ENSG00000272822, ZNF511, METTL14-DT, GDF2, WSB2, ZFYVE27, MIR7-3, UBC, YIF1B, BCRP2, PTP4A3, ARHGAP24, BAHD1, ARRB1, NAGLU, SNAP25-AS1, KIF13B, MARK3, PDCD4, TOGARAM1, SDF4, AL356652.1, C1orf122, BIN1,
PHF13, PRODHLP, ANAPC15, MLXIPL, SH3GL3, POC1B-GALNT4, RNF115, MAP3K3, CHEK1, LRPAP1, PYM1, ABCA5, METTL13, AL445685.1, CD24, AC010271.2, BMPR1A, GMPR2, ATN1, SYN1, HNRNPUL1, HTATIP2, ABHD11, ENSG00000267395, DMWD,
NDC1, LINC02971, ENSG00000254427, PNKD, CP, AHSA1, CCZ1, EFCAB7, PKN2, SCAND3, GPT2, DNAJC7, OSGIN1, LINC00426, TBC1D2, HES6, BBS10, RPL38, RHOQ, ZC3H7B, CHST12, ENSG00000282206, ENSG00000144455, COPE, CSE1L-DT,
GLUD1P3, VTRNA2-1, KCNC4-DT, ENSG00000254854, ENSG00000271918, BID, SPINDOC, LINC00858, SUMO3, PAX6, MFSD12, EP400P1, TIGD1, EML4, CGB7, NORAD, TSPAN18, LIG1, RUSF1, LINC01433, PRAME, STX11, PAICS, LDC1P, B3GALT9,
ENSG00000259467, EXOC8, TNRC6B, AK7, PHPT1, LRRC37A5P, ACIN1, FAM91A1, CES2, FRG1-DT, FECH, SV2B, ENSG00000229927, SCAPER, RAB11FIP1, ENSG00000231840, RGS20, WBP4, ENTPD5, RAB37, UBTF, CCDC25, AC092720.1, ELOVL5, CFAP99,
AAR2, BBS1, SNU13, C16orf95, RPUSD1, CREBZF, RPL26L1, ENSG00000280035, SUB1, FBXO17, FOSL2, ARHGEF26-AS1, GHET1, SBF2-AS1, POLI, CWC15, LINC01629, MIA2-AS1, ACVR1B, SPINK4, PRELID3B, PDP1, WDR26, MIEF2, BUD31,
TAT-AS1, HBP1, JADE2, CRABP2, HIF1A, TMEM9B, PRDM10, DPH5, MXI1, AC078852.2, ENSG00000279005, JOSD1, GLMP, UROS, ENSG00000238058, SPATA41, PAFAH2, CTPS2, ZNF816-ZNF321P, MAP4K2, FZD3, PORCN-DT, C1QBP, WASHC3, UTP6,
TDRKH-AS1, ENSG00000264057, C19orf38, GYPE, LENG8, TTC9B, CKAP2-DT, TUFT1, NCEH1, CSNK1D, ENSG00000262879, PITPNC1, ACTR5, CLPP, PLEKHM1, UFD1-AS1, ZNHIT2, LINC01398, ZNF286A, ENSG00000260209, TENT2, GH1, ENSG00000220412, SYNPO, Vault-3,
TSACC, PLEKHG5, FNTB, CENPU, DUS4L, MYO9A, SYNGR2, ENSG00000228737, PDE3B, HELB, ZNF775, ENSG00000244300, C12orf57, RIC8A, SOCS7, JPT1, RBM27-POU4F3, ZNF639, ZDHHC5, CYP1A1, NEDD4L, UBALD1, CCND3, MOSPD3, SNORA21,
AP2A1, HMGB3P22, SRPK1, APOC1, TICRR, ARRDC3-AS1, CDV3, ENSG00000100101, ATP2A3, TRAPPC3, AP000894.4, CENPF, AC145285.2, POLD3, RGS12, CAPN2, PFDN5, VWA5B2, LINC02579, SLC25A16, AL731577.1, ENSG00000224086, GJC3, RAD17, KLHL6,
TAX1BP1-AS1, LEAP2, RPL31, DMXL2, VIPR1, TMEM128, FAABTP, BX539320.1, LYPLAL1-DT, AL008729.2, SH2B3, H2BC9, LSM14B, AFG2A, NUCKS1P1, SPART, PELI1, PWP1, FZD2, EXOSC3, PLXDC1, RNVU1-4, NDRG3, ENSG00000225511, WEE2-AS1,
ENSG00000228015, RMC1, ALKBH8, HDAC4-AS1, SP1, PRKD3, PIGL, SLC41A3, HECTD3, ENSG00000249333, MFSD1, BTBD19, AC096920.1, GNAQ, SNRPE, ATP9B, KBTBD2, KPNA3, TRIP4, SPATS2L, DAPK2, YIPF4, WDFY3-AS2, LOC124904631, IGF1R,
CUL4A, MT-TN, TSC22D4, FIP1L1, MTMR1, KYAT1, ZNF534, CENPN, SCIRT, FTCD, WDR37, ENSG00000277496, CORO2A, ZFAND2B, CEMIP2, ENSG00000174840, RBM45, USP32P1, TMEM208, LYSMD1, GGA1, GIRGL, QRICH1, PVT1, TOMM34,
AL160313.1, POR, LOC122455340, LTBP4, PRDM10-DT, DCAF5, SLC6A6, ATG16L1, ENSG00000232202, TMEM232, FABP3, NCOA7, ENSG00000228327, FBXO25, CAAP1, PCNX4-DT, PLEC, SFXN3, GAL3ST4, MSMO1, RPS8, ANKS1B, EBNA1BP2, STK26, MSH6,
AGR2, MPZL3, L2HGDH, ZMYND8, ZNF771, SMG6, ENSG00000224614, AC068418.1, RSPH1, IPO4, FOCAD-AS1, PXMP4, AC091736.1, ENSG00000280340, AL158151.3, COPS4, ARID3B, MIR762HG, HCFC1, CBX2, MIR5091, CRKL, TUBA3FP, PLK3, RAD23A,
MOB4, PLEKHF2, GPR137C, MMUT, TTC1, S1PR2, NANP, PHTF2, GDI2, DOCK2, BRSK1, CIAO2B, ILF3-DT, ENSG00000279322, ARF5, GPR176, CDK11B, HSPA8, GALK1, M6PR, NEDD1, PET117, SPPL3, DNAJB5, ZNF432,
LMAN2, HHATL, CHAMP1, RASSF3, LOC124900179, CELF1, LMNTD2, AC019131.1, APRT, CTSC, AC026471.5, LOC105375743, U2SURP, SUGCT-AS1, CLASP2, PTP4A1, WDR1, PRPF6, ENSG00000266604, UGCG, CHMP4C, AURKAIP1, PRMT5, AC109597.2, ENSG00000227775,
ZMYND12, SRPRA, IPO13, SMG7, ENSG00000272192, AOC1, SLC25A45, AZI2, NCR1, TTC23, ENSG00000243193, RNU2-17P, AC007663.3, USP46-DT, EMC3, TPTEP1, ZNF33B, NPC1, TWF2-DT, PDZD11, GTF3C6, OBSCN-AS1, ZNF665, BDH1, HIF1AN,
ARRDC2, ST8SIA6-AS1, ENSG00000279753, SLC25A33, NOM1, ACTN3, SHLD2, ENSG00000235549, UBASH3A, NSMCE4A, ZNF267, DMGDH, ENSG00000282870, REXO5, MAP4K3, RNU6-1276P, TMEM69, ZSWIM6, PDIA3, PXN, WDR45, ZNF596, FBXW2, SYP, AP000347.2,
SMG1P5, ZNF282, MLLT1, ABHD14A, ENSG00000250299, TOMM5, SNRNP48, NQO1-AS1, DNAJC16, USP39, ENSG00000279035, ZNF701, ENSG00000274823, VMA22, ZBED5, IGF2R, ARHGAP4, ENSG00000249590, MRFAP1, PARP3, ZNF226, RABGGTA, CNIH3, NSRP1, THOC5,
MICA-AS1, C9, RNF34, LOC101928525, ME1, BRD2, AC009133.2, ALDOC, IGLV4-69, AHI1-DT, LMBRD1, KMO, TANK, ZNF805, ENSG00000202360, ZDHHC12, ZNF440, ENSG00000255198, VIPAS39, DANCR, FMNL2, ENSG00000188086, ELAC2, BCL2L13, NHLRC2,
AL356488.2, SNORD26, LINC00240, ENSG00000272562, FASTKD5, LHFPL5, CCND1, MT-RNR1, ARL3, ENSG00000261886, CPT1A, MRPS33, HAX1, ANKRD12, NKIRAS1, ACP2, SRRM3, ENSG00000225506, CASP9, HINT1, TTC21B, ESYT2, ZNF586, GPRC5C, MED18,
GPBP1L1, AC144836.1, RETSAT, COX7A2, ATP2A2, YLPM1, VPS4A, AL161756.1, EEF1AKMT3, MIR3646, EML6, SFT2D2, ENSG00000226419, LOC107984643, AC021422.1, SLC19A1, TP53BP1, CHLSN, ENSG00000269303, SMAP2, ENSG00000225513, MRPS31, AEBP2, IGLV1-47, DHDH,
AP005137.2, MRFAP1L1, DDX51, PYCR1, ZBTB10, ITK, CNOT12, PHACTR4, ENSG00000233529, DNAJB6, ENSG00000251396, WDR3, SVOP, ANGPTL6, SLC35A4, STK25, RUNX2, SNX17, ENSG00000223782, YJU2, RNU6-169P, MEF2C-AS1, CCT8, ENSG00000224493, FAF2,
LGI4, RFC1, NDOR1, RNU5E-4P, SGSH, WDR83, PBX1-AS1, MAP3K6, GGH, CASC11, AC116021.1, AC005972.3, VMA21, SPTBN4, RBBP9, APTX, OR51B5, TNFAIP6, ACD, RN7SKP123, FOXA3, TMEM64, FPGT-TNNI3K, NPHP4, MADCAM1,
CHPF2, MACF1, KLF7, BTN2A2, PTP4A2, EMC2, ENSG00000206549, ENSG00000229862, KRABD2, ANXA4, PGGT1B, EPHB4, CAPG, SPPL2B, HTR1A, KAT14, DNAJC3-DT, TTL, CTRB1, ANXA6, MTMR9, CHD7, BCAT1, SPHK1, TESMIN,
PPIL3, ENSG00000279613, FABP5P5, STK24, ATP6AP1-DT, MET, RDH11, NEAT1, TEF, FASTKD1, SLC26A2, ZNF426-DT, ENSG00000256646, ENSG00000228175, DET1, NFIX, ENSG00000264187, POLR2H, CTU1, TRMT13, SLC7A6, OLMALINC, CDK5, FBXO31, POLA2,
SNF8, ACP3, SEMA6B, SF1, DHX37, BX323046.1, RPLP2P4, UNC13A, RNASEH1, CHMP2A, FGD3, CREB3, MTF2, EPS15-AS1, SSR4, YWHAZ, RUMY1, RPS20, ENSG00000223768, ST8SIA6, TMEM126B, ENSG00000230526, ALG10B, USP54, TMOD1,
SF3B4, HEYL, ZBED8, EIF3M, IER2, RUSC1, CTB-30L5.1, SMKR1, ENSG00000227790, ENSG00000266304, EML5, DNPEP, C11orf58, AMD1, ENSG00000274760, ENSG00000268061, SEC13, STRA6, ENSG00000260778, CCDC146, PDCD2, FLII, TUSC3, SHISA5, ENSG00000196295,
PSD4, AP1G2, ANXA2R-AS1, LRP1, ZNFX1, KCNK1, ZFPL1, PSMC3, TEX10, EIF5A2, RASIP1, USP47, IL20RB, CSTF2, UBL7, VARS2, OTUD6B-AS1, DDX24, BUB1, KCNK12, WDCP, METTL1, RAB4B, SLC60A2-DT, LOC105369728,
TIMM22, CORO6, PPP2R2D, KRT13, RNU2-37P, PTPA, METTL25, TSC22D1, RPAP2, ENSG00000223503, TMEM94, DDI2
